# KDM4A (part 4 of 4)

Organism: Homo sapiens
Source: Harmonizome dataset ENCODE Transcription Factor Targets
Set type: transcription factor
Association: target gene-transcription factor associations by binding of transcription factor near transcription start site of gene
Measurement: transcription factor DNA-binding by ChIP-seq

lysine (K)-specific demethylase 4A. This gene is a member of the Jumonji domain 2 (JMJD2) family and encodes a protein containing a JmjN domain, a JmjC domain, a JD2H domain, two TUDOR domains, and two PHD-type zinc fingers. This nuclear protein functions as a trimethylation-specific demethylase, converting specific trimethylated histone residues to the dimethylated form, and as a transcriptional repressor. [provided by RefSeq, Apr 2009] (NCBI Entrez Gene Database, 9682)

Genes, continued:
NLGN1, NLGN3, NLGN4X, NLGN4Y, NLK, NLN, NLRC3, NLRP14, NLRX1, NMB, NMBR, NMD3, NME1, NME1-NME2, NME2, NME3, NME4, NME5, NME6, NME7, NME9, NMI, NMNAT1, NMNAT2, NMNAT3,
NMRAL1, NMRK1, NMRK2, NMT1, NMT2, NMU, NMUR1, NNAT, NNT, NOA1, NOB1, NOC2L, NOC3L, NOC4L, NOCT, NOD1, NODAL, NOG, NOL10, NOL11, NOL12, NOL3, NOL4, NOL4L, NOL6,
NOL7, NOL8, NOL9, NOLC1, NOM1, NOMO2, NONO, NOP10, NOP14, NOP14-AS1, NOP16, NOP2, NOP53, NOP56, NOP58, NOP9, NOPCHAP1, NOS1, NOS1AP, NOSIP, NOTCH1, NOTCH2, NOTCH2NLA, NOTCH3, NOTO,
NOTUM, NOVA1, NOVA2, NOXA1, NOXO1, NPAS1, NPAS2, NPAS3, NPAS4, NPAT, NPB, NPBWR1, NPC1, NPC2, NPDC1, NPEPPS, NPFFR1, NPHP1, NPHP3, NPHP3-ACAD11, NPHP3-AS1, NPHP4, NPHS1, NPHS2, NPL,
NPLOC4, NPM1, NPM2, NPM3, NPNT, NPPB, NPPC, NPR1, NPR2, NPR3, NPRL2, NPRL3, NPTN, NPTX1, NPTX2, NPTXR, NPW, NPY, NPY1R, NPY2R, NPY4R, NPY5R, NQO1, NQO2, NR0B1,
NR1D1, NR1D2, NR1H2, NR1H3, NR2C1, NR2C2, NR2C2AP, NR2E1, NR2F1, NR2F2, NR2F6, NR3C2, NR4A1, NR4A2, NR4A3, NR5A2, NR6A1, NRADDP, NRARP, NRAS, NRBF2, NRBP1, NRBP2, NRCAM, NRDC,
NRDE2, NRF1, NRG1, NRG2, NRG3, NRGN, NRIP1, NRIP3, NRK, NRM, NRN1, NRP1, NRP2, NRROS, NRSN1, NRSN2, NRXN1, NRXN2, NRXN3, NSA2, NSD1, NSDHL, NSFL1C, NSG1, NSL1,
NSMAF, NSMCE1, NSMCE2, NSMCE3, NSMCE4A, NSMF, NSRP1, NSUN2, NSUN3, NSUN4, NSUN5, NSUN6, NSUN7, NT5C, NT5C2, NT5C3A, NT5C3B, NT5DC1, NT5DC2, NT5DC3, NT5E, NT5M, NTAN1, NTF3, NTF4,
NTHL1, NTMT1, NTN1, NTN4, NTNG1, NTNG2, NTPCR, NTRK1, NTRK2, NTRK3, NTSR1, NTSR2, NUAK1, NUAK2, NUB1, NUBP1, NUBP2, NUBPL, NUCB1, NUCB2, NUCKS1, NUCLEOLIN, NUDC, NUDCD1, NUDCD2,
NUDCD3, NUDT1, NUDT10, NUDT11, NUDT12, NUDT13, NUDT14, NUDT15, NUDT16, NUDT16L1, NUDT16L2P, NUDT17, NUDT18, NUDT19, NUDT2, NUDT21, NUDT22, NUDT3, NUDT4, NUDT4B, NUDT5, NUDT6, NUDT7, NUDT8, NUDT9,
NUF2, NUFIP1, NUFIP2, NUMA1, NUMB, NUMBL, NUP107, NUP133, NUP153, NUP155, NUP160, NUP188, NUP205, NUP210, NUP214, NUP35, NUP37, NUP42, NUP43, NUP50, NUP54, NUP58, NUP62, NUP62CL, NUP85,
NUP88, NUP93, NUP98, NUS1, NUSAP1, NUTF2, NVL, NWD2, NXF1, NXN, NXNL2, NXPE3, NXPH1, NXPH2, NXPH3, NXPH4, NXT1, NXT2, NYAP1, NYAP2, NYNRIN, OAF, OARD1, OAS3, OAT,
OAZ1, OAZ2, OAZ3, OBI1, OBSL1, OCEL1, OCIAD1, OCIAD2, OCLN, OCRL, ODAD1, ODAD2, ODAD3, ODC1, ODF2, ODF2L, ODR4, OFD1, OGA, OGDH, OGDHL, OGFOD1, OGFOD2, OGFOD3, OGFR,
OGFRL1, OGG1, OGT, OIP5, OIP5-AS1, OLA1, OLFM1, OLFM2, OLFM3, OLFML2A, OLFML2B, OLFML3, OLIG1, OLIG2, OLIG3, OLMALINC, OMA1, ONECUT2, ONECUT3, OPA1, OPA3, OPCML, OPHN1, OPLAH, OPN3,
OPRD1, OPRK1, OPRL1, OPRM1, OPTN, OR10Z1, ORAI1, ORAI2, ORAI3, ORC1, ORC2, ORC3, ORC4, ORC5, ORC6, ORMDL1, ORMDL2, ORMDL3, OS9, OSBP, OSBP2, OSBPL10, OSBPL11, OSBPL1A, OSBPL2,
OSBPL3, OSBPL5, OSBPL6, OSBPL7, OSBPL8, OSBPL9, OSCP1, OSER1, OSGEP, OSGEPL1, OSGIN1, OSGIN2, OSMR, OSR1, OSR2, OST4, OSTC, OSTF1, OSTM1, OTOP1, OTOP2, OTOP3, OTP, OTUB1, OTUB2,
OTUD1, OTUD3, OTUD4, OTUD5, OTUD6B, OTUD7B, OTULIN, OTULINL, OTX2, OTX2-AS1, OVCA2, OVOL1, OVOL2, OXA1L, OXCT1, OXCT2, OXGR1, OXLD1, OXNAD1, OXR1, OXSM, OXSR1, OXT, OXTR, P2RX2,
P2RX4, P2RX5, P2RX5-TAX1BP3, P2RX6, P2RX6P, P2RX7, P2RY1, P2RY11, P2RY2, P2RY6, P3H1, P3H2, P3H3, P3H4, P4HA1, P4HA2, P4HA3, P4HB, P4HTM, PA2G4, PAAF1, PABIR1, PABIR2, PABIR3, PABPC1,
PABPC1L, PABPC1L2A, PABPC4, PABPC4L, PABPC5, PABPN1, PACRG, PACRGL, PACS1, PACS2, PACSIN1, PACSIN2, PACSIN3, PADI2, PAF1, PAFAH1B1, PAFAH1B2, PAFAH1B3, PAFAH2, PAG1, PAGR1, PAH, PAICS, PAIP1, PAIP2,
PAIP2B, PAK1, PAK1IP1, PAK2, PAK3, PAK4, PAK5, PAK6-AS1, PALB2, PALD1, PALM, PALM2AKAP2, PALM3, PALS1, PALS2, PAM, PAM16, PAMR1, PAN2, PAN3, PAN3-AS1, PANK1, PANK2, PANK3, PANK4,
PANX1, PANX2, PAOX, PAPLN, PAPOLA, PAPOLG, PAPPA, PAPSS1, PAPSS2, PAQR3, PAQR4, PAQR5, PAQR8, PAQR9, PARD3, PARD3B, PARD6A, PARD6B, PARD6G, PARK7, PARL, PARM1, PARN, PARP1, PARP11,
PARP12, PARP14, PARP15, PARP16, PARP2, PARP3, PARP4, PARP6, PARP8, PARP9, PARPBP, PARS2, PARVA, PASK, PATJ, PATL1, PATZ1, PAWR, PAX1, PAX2, PAX3, PAX5, PAX6, PAX6-AS1, PAX7,
PAX8, PAX9, PAXBP1, PAXBP1-AS1, PAXIP1, PAXX, PBDC1, PBK, PBLD, PBX1, PBX2, PBX3, PBX4, PBXIP1, PC, PCBD1, PCBD2, PCBP1, PCBP1-AS1, PCBP2, PCBP4, PCCA, PCCB, PCDH1, PCDH10,
PCDH12, PCDH15, PCDH17, PCDH18, PCDH19, PCDH20, PCDH7, PCDH8, PCDH9, PCDHA1, PCDHA10, PCDHA11, PCDHA12, PCDHA13, PCDHA2, PCDHA4, PCDHAC1, PCDHAC2, PCDHB1, PCDHB15, PCDHB16, PCDHB2, PCDHB5, PCDHGA10, PCDHGA11,
PCDHGB1, PCDHGB4, PCDHGB6, PCDHGB7, PCDHGC3, PCDHGC4, PCED1A, PCF11, PCGF1, PCGF2, PCGF3, PCGF5, PCGF6, PCID2, PCIF1, PCK2, PCLAF, PCLO, PCM1, PCMT1, PCMTD1, PCMTD2, PCNA, PCNA-AS1, PCNP,
PCNT, PCNX1, PCNX2, PCNX3, PCNX4, PCOLCE2, PCOTH, PCP4, PCP4L1, PCSK1, PCSK1N, PCSK2, PCSK4, PCSK5, PCSK7, PCSK9, PCTP, PCYOX1, PCYOX1L, PCYT1A, PCYT2, PDAP1, PDCD10, PDCD11, PDCD2,
PDCD2L, PDCD4, PDCD5, PDCD6, PDCD6IP, PDCD7, PDCL, PDCL3, PDE10A, PDE12, PDE1B, PDE1C, PDE2A, PDE3A, PDE3B, PDE4A, PDE4B, PDE4DIP, PDE5A, PDE6B, PDE6D, PDE7A, PDE8A, PDE8B, PDE9A,
PDF, PDGFA, PDGFB, PDGFC, PDGFD, PDGFRA, PDGFRB, PDGFRL, PDHA1, PDHB, PDHX, PDIA3, PDIA4, PDIA5, PDIA6, PDIK1L, PDK1, PDK2, PDK3, PDK4, PDLIM1, PDLIM2, PDLIM3, PDLIM4, PDLIM5,
PDLIM7, PDP1, PDP2, PDPK1, PDPN, PDPR, PDS5A, PDS5B, PDSS1, PDSS2, PDX1, PDXDC1, PDXDC2P-NPIPB14P, PDXK, PDXP, PDZD11, PDZD4, PDZD7, PDZD8, PDZD9, PDZK1, PDZK1IP1, PDZRN3, PDZRN4, PEA15,
PEAK1, PEAK3, PEAR1, PEBP1, PECR, PEF1, PEG10, PELI1, PELI2, PELI3, PELO, PELP1, PEMT, PENK, PEPD, PER1, PER2, PER3, PERP, PES1, PET100, PET117, PEX1, PEX10, PEX11A,
PEX11B, PEX11G, PEX12, PEX13, PEX14, PEX16, PEX19, PEX2, PEX26, PEX3, PEX39, PEX5, PEX5L, PEX6, PEX7, PF4, PF4V1, PFAS, PFDN1, PFDN2, PFDN4, PFDN5, PFKFB2, PFKFB3, PFKFB4,
PFKL, PFKM, PFKP, PFN1, PFN2, PFN4, PGAM1, PGAM2, PGAM5, PGAP1, PGAP2, PGAP3, PGBD1, PGBD2, PGBD4, PGCKA1, PGD, PGF, PGGHG, PGGT1B, PGK1, PGLS, PGM1, PGM2, PGM2L1,
PGM3, PGM5, PGM5P2, PGP, PGPEP1, PGR, PGRMC1, PGRMC2, PGS1, PHACTR3, PHACTR4, PHAF1, PHAX, PHB1, PHB2, PHC1, PHC3, PHETA1, PHETA2, PHF1, PHF10, PHF11, PHF12, PHF13, PHF14,
PHF19, PHF2, PHF20, PHF20L1, PHF21A, PHF21B, PHF23, PHF24, PHF5A, PHF6, PHF7, PHF8, PHGDH, PHIP, PHKA1, PHKA2, PHKB, PHKG2, PHLDA1, PHLDA2, PHLDA3, PHLDB3, PHLPP1, PHOSPHO1, PHOSPHO2,
PHOSPHO2-KLHL23, PHOX2A, PHPT1, PHRF1, PHTF1, PHTF2, PHYH, PHYHD1, PHYHIP, PHYHIPL, PHYKPL, PI4K2A, PI4K2B, PI4KA, PI4KB, PIANP, PIAS1, PIAS2, PIAS3, PIAS4, PIBF1, PICALM, PICK1, PID1, PIDD1,
PIERCE1, PIEZO1, PIEZO2, PIF1, PIGA, PIGB, PIGC, PIGF, PIGG, PIGH, PIGK, PIGL, PIGM, PIGN, PIGO, PIGP, PIGQ, PIGS, PIGT, PIGU, PIGV, PIGW, PIGX, PIGY, PIGZ,
PIH1D1, PIH1D2, PIK3AP1, PIK3C3, PIK3CA, PIK3CD, PIK3IP1, PIK3R1, PIK3R2, PIK3R3, PIK3R4, PIK3R5, PIKFYVE, PILRB, PIM1, PIM3, PIMREG, PIN1, PIN4, PINK1, PINX1, PIP4K2A, PIP4K2B, PIP4K2C, PIP5K1A,
PIP5K1B, PIP5K1C, PIP5KL1, PIR, PISD, PITHD1, PITPNA, PITPNB, PITPNC1, PITPNM1, PITPNM3, PITRM1, PITX2, PITX3, PIWIL2, PJA1, PJA2, PJVK, PKD1, PKD2, PKDCC, PKDREJ, PKHD1L1, PKIA, PKIB,
PKIG, PKM, PKMYT1, PKN1, PKN2, PKN3, PKNOX1, PKNOX2, PKP1, PKP2, PKP3, PKP4, PLA2G12A, PLA2G12B, PLA2G15, PLA2G1B, PLA2G3, PLA2G4A, PLA2G4C, PLA2G6, PLA2G7, PLA2R1, PLAA, PLAAT1, PLAAT3,
PLAAT5, PLAC9, PLAG1, PLAGL1, PLAGL2, PLAT, PLAU, PLAUR, PLBD1, PLBD2, PLCB1, PLCB2, PLCB3, PLCB4, PLCD1, PLCD3, PLCE1, PLCG1, PLCG2, PLCL1, PLCL2, PLCXD1, PLCXD2, PLCXD3, PLD1,
PLD2, PLD3, PLD5, PLEC, PLEK2, PLEKHA1, PLEKHA2, PLEKHA3, PLEKHA5, PLEKHA6, PLEKHA7, PLEKHA8, PLEKHA8P1, PLEKHB1, PLEKHB2, PLEKHD1, PLEKHF1, PLEKHF2, PLEKHG1, PLEKHG2, PLEKHG3, PLEKHG4, PLEKHG6, PLEKHH1, PLEKHH2,
PLEKHH3, PLEKHJ1, PLEKHM1P1, PLEKHM2, PLEKHM3, PLEKHN1, PLEKHO1, PLEKHO2, PLGRKT, PLIN2, PLIN3, PLIN5, PLK1, PLK2, PLK3, PLK4, PLK5, PLLP, PLOD1, PLOD2, PLOD3, PLP2, PLPBP, PLPP1, PLPP2,
PLPP3, PLPP4, PLPP5, PLPP6, PLPPR1, PLPPR2, PLPPR3, PLPPR4, PLPPR5, PLRG1, PLS1, PLS3, PLSCR1, PLSCR3, PLSCR4, PLTP, PLXDC1, PLXDC2, PLXNA2, PLXNA3, PLXNA4, PLXNB1, PLXNB2, PLXNC1, PM20D1,
PM20D2, PMAIP1, PMEL, PMEPA1, PMF1, PMF1-BGLAP, PML, PMM1, PMM2, PMPCA, PMPCB, PMS1, PMS2, PMS2P1, PMS2P3, PMS2P4, PMS2P5, PMVK, PNCK, PNISR, PNKD, PNKP, PNMA1, PNMA2, PNMA3,
PNMA8A, PNMA8B, PNMT, PNN, PNO1, PNP, PNPLA2, PNPLA3, PNPLA4, PNPLA5, PNPLA6, PNPLA7, PNPLA8, PNPO, PNPT1, PNRC1, PNRC2, POC1A, POC1B, POC1B-GALNT4, POC5, PODN, PODNL1, PODXL, PODXL2,
POFUT1, POFUT2, POFUT3, POFUT4, POGK, POGLUT1, POGLUT2, POGLUT3, POGZ, POLA1, POLA2, POLB, POLD1, POLD2, POLD3, POLD4, POLDIP2, POLDIP3, POLE, POLE2, POLE3, POLE4, POLG, POLG2, POLH,
POLI, POLK, POLL, POLM, POLQ, POLR1A, POLR1B, POLR1C, POLR1D, POLR1E, POLR1G, POLR2A, POLR2B, POLR2C, POLR2D, POLR2E, POLR2F, POLR2G, POLR2H, POLR2I, POLR2J3, POLR2J4, POLR2K, POLR2L, POLR2M,
POLR3A, POLR3B, POLR3C, POLR3D, POLR3E, POLR3F, POLR3G, POLR3GL, POLR3H, POLR3K, POLRMT, POM121, POM121C, POM121L2, POMC, POMGNT2, POMK, POMP, POMT1, POMT2, POMZP3, PON1, PON2, POP1, POP4,
POP5, POP7, POPDC1, POPDC1-AS1, POPDC3, POR, PORCN, POT1, POU2AF3, POU2F1, POU2F2, POU3F2, POU3F3, POU3F4, POU4F1, POU4F2, POU4F3, POU6F1, POU6F2, PP12613, PPA1, PPA2, PPAN, PPAN-P2RY11, PPARA,
PPARD, PPARG, PPARGC1B, PPAT, PPCDC, PPCS, PPDPF, PPFIA1, PPFIA2, PPFIA3, PPFIBP1, PPFIBP2, PPHLN1, PPIA, PPIB, PPIC, PPID, PPIE, PPIEL, PPIF, PPIG, PPIH, PPIL1, PPIL2, PPIL3,
PPIL4, PPIL6, PPL, PPM1B, PPM1D, PPM1E, PPM1F, PPM1G, PPM1H, PPM1J, PPM1K, PPM1L, PPM1M, PPM1N, PPME1, PPOX, PPP1CA, PPP1CB, PPP1CC, PPP1R12A, PPP1R12B, PPP1R12C, PPP1R13B, PPP1R13L, PPP1R14A,
PPP1R14B, PPP1R14C, PPP1R15A, PPP1R15B, PPP1R16B, PPP1R1A, PPP1R1B, PPP1R2, PPP1R21, PPP1R26, PPP1R27, PPP1R35, PPP1R36, PPP1R37, PPP1R3B, PPP1R3C, PPP1R3D, PPP1R3E, PPP1R3F, PPP1R3G, PPP1R42, PPP1R7, PPP1R8, PPP1R9A, PPP1R9B,
PPP2CA, PPP2CB, PPP2R1A, PPP2R1B, PPP2R2A, PPP2R2C, PPP2R3A, PPP2R3B, PPP2R3C, PPP2R5A, PPP2R5B, PPP2R5C, PPP2R5D, PPP2R5E, PPP3CA, PPP3CA-DT, PPP3CB, PPP3CC, PPP3R1, PPP4C, PPP4R1, PPP4R1L, PPP4R2, PPP4R4, PPP5C,
PPP6C, PPP6R1, PPP6R2, PPP6R3, PPRC1, PPT1, PPTC7, PPWD1, PQBP1, PRAC1, PRAC2, PRADC1, PRAF2, PRC1, PRCC, PRCP, PRDM1, PRDM10, PRDM10-DT, PRDM12, PRDM13, PRDM14, PRDM15, PRDM16, PRDM2,
PRDM4, PRDM5, PRDM6, PRDM7, PRDM8, PRDX1, PRDX2, PRDX3, PRDX4, PRDX5, PRDX6, PREB, PRECSIT, PRELID1, PRELID2, PREP, PREPL, PREX1, PREX2, PRH1-PRR4, PRICKLE1, PRICKLE3, PRICKLE4, PRIM1, PRIM2,
PRIMA1, PRIMPOL, PRKAA1, PRKAA2, PRKAB1, PRKAB2, PRKACA, PRKACB, PRKACG, PRKAG1, PRKAG2, PRKAR1A, PRKAR1B, PRKAR2A, PRKAR2B, PRKCA, PRKCB, PRKCD, PRKCE, PRKCG, PRKCH, PRKCI, PRKCQ, PRKCSH, PRKCZ,
PRKD1, PRKD2, PRKDC, PRKG1, PRKN, PRKRA, PRKRIP1, PRKX, PRKY, PRLHR, PRLR, PRMT1, PRMT2, PRMT2IP, PRMT3, PRMT5, PRMT6, PRMT7, PRMT8, PRMT9, PRNP, PROB1, PROCA1, PROCR, PRODH,
PROK2, PROM1, PRORP, PRORSD1P, PROS1, PROSER1, PROSER2, PROSER3, PRP4K, PRPF18, PRPF19, PRPF3, PRPF31, PRPF38A, PRPF38B, PRPF39, PRPF4, PRPF40A, PRPF40B, PRPF6, PRPF8, PRPH, PRPS1, PRPS2, PRPSAP1,
PRPSAP2, PRR11, PRR12, PRR13, PRR14, PRR14L, PRR15, PRR15L, PRR16, PRR18, PRR19, PRR29, PRR35, PRR5, PRR5-ARHGAP8, PRR7, PRRC1, PRRC2C, PRRG1, PRRG2, PRRG3, PRRG4, PRRT2, PRRT3, PRRT4,
PRRX1, PRRX2, PRSS12, PRSS22, PRSS23, PRSS27, PRSS30P, PRSS33, PRSS35, PRSS36, PRSS56, PRSS8, PRTFDC1, PRTG, PRUNE1, PRUNE2, PRXL2A, PRXL2B, PRXL2C, PSAP, PSAT1, PSCA, PSD, PSD2, PSD3,
PSEN1, PSEN2, PSENEN, PSIP1, PSKH1, PSKH2, PSMA1, PSMA2, PSMA3, PSMA3-AS1, PSMA4, PSMA5, PSMA6, PSMA7, PSMA8, PSMB1, PSMB10, PSMB2, PSMB3, PSMB4, PSMB5, PSMB6, PSMB7, PSMB8, PSMC1,
PSMC2, PSMC3, PSMC3IP, PSMC4, PSMC6, PSMD1, PSMD10, PSMD11, PSMD12, PSMD13, PSMD14, PSMD2, PSMD3, PSMD4, PSMD5, PSMD6, PSMD7, PSMD8, PSMD9, PSME1, PSME2, PSME3, PSME3IP1, PSME4, PSMG1,
PSMG2, PSMG3, PSMG4, PSPC1, PSPH, PSRC1, PSTK, PSTPIP1, PSTPIP2, PTAR1, PTBP1, PTBP2, PTBP3, PTCD1, PTCD2, PTCD3, PTCH1, PTCH2, PTCHD1, PTCHD4, PTDSS1, PTDSS2, PTEN, PTENP1, PTER,
PTF1A, PTGDR, PTGDS, PTGER2, PTGER3, PTGER4, PTGES2, PTGES3, PTGFR, PTGFRN, PTGIS, PTGR1, PTGR2, PTGS1, PTGS2, PTH2, PTH2R, PTHLH, PTK2, PTK2B, PTK6, PTK7, PTMA, PTMS, PTN,
PTOV1, PTP4A1, PTP4A2, PTPA, PTPDC1, PTPMT1, PTPN1, PTPN11, PTPN12, PTPN13, PTPN14, PTPN18, PTPN2, PTPN21, PTPN23, PTPN3, PTPN4, PTPN5, PTPN6, PTPN9, PTPRD, PTPRE, PTPRF, PTPRG, PTPRJ,
PTPRK, PTPRM, PTPRN, PTPRN2, PTPRO, PTPRR, PTPRS, PTPRT, PTPRU, PTPRZ1, PTRH1, PTRH2, PTRHD1, PTS, PTTG1, PTTG1IP, PTX3, PUF60, PUM1, PUM3, PURA, PURB, PURG, PUS1, PUS10,
PUS3, PUS7, PUS7L, PUSL1, PVALEF, PVR, PVT1, PWP1, PWP2, PWWP2A, PWWP2B, PXDC1, PXDN, PXK, PXMP2, PXMP4, PXN, PXT1, PXYLP1, PYCARD, PYCR1, PYCR2, PYCR3, PYDC1, PYGB,
PYGL, PYGO1, PYGO2, PYROXD1, PYROXD2, PYY, PYY2, QARS, QDPR, QKI, QNG1, QPCT, QPCTL, QPRT, QRFPR, QRICH1, QRSL1, QSER1, QSOX1, QSOX2, QTGAL, QTMAN, QTRT1, QTRT2, R3HCC1,
R3HCC1L, R3HDM1, R3HDM4, RAB10, RAB11A, RAB11B, RAB11FIP1, RAB11FIP2, RAB11FIP3, RAB11FIP4, RAB11FIP5, RAB12, RAB13, RAB14, RAB15, RAB17, RAB18, RAB19, RAB1A, RAB1B, RAB20, RAB21, RAB22A, RAB23, RAB24,
RAB25, RAB26, RAB27A, RAB27B, RAB28, RAB29, RAB2A, RAB2B, RAB30, RAB31, RAB32, RAB33A, RAB33B, RAB34, RAB35, RAB36, RAB38, RAB39A, RAB39B, RAB3A, RAB3B, RAB3C, RAB3D, RAB3GAP1, RAB3GAP2,
RAB3IL1, RAB3IP, RAB40B, RAB40C, RAB42, RAB43, RAB4A, RAB4B, RAB4B-EGLN2, RAB5A, RAB5B, RAB5C, RAB5IF, RAB6A, RAB6B, RAB6C, RAB7A, RAB8A, RAB8B, RAB9A, RAB9B, RABAC1, RABEP1, RABEP2, RABEPK,
RABGAP1, RABGAP1L, RABGEF1, RABGGTA, RABGGTB, RABIF, RABL2A, RABL2B, RABL3, RABL6, RAC1, RAC3, RACGAP1, RACK1, RAD1, RAD17, RAD18, RAD21, RAD21-AS1, RAD21L1, RAD23A, RAD23B, RAD50, RAD51, RAD51AP1,
RAD51AP2, RAD51B, RAD51C, RAD51D, RAD51L3-RFFL, RAD52, RAD54B, RAD54L, RAD9A, RAD9B, RADIL, RADX, RAE1, RAET1G, RAET1K, RAET1L, RAF1, RAI1, RAI14, RAI2, RALA, RALB, RALBP1, RALGAPA1, RALGAPA2,
RALGAPB, RALGDS, RALGPS1, RALGPS2, RALY, RALYL, RAMAC, RAMP1, RAMP2, RAMP3, RAN, RANBP1, RANBP10, RANBP17, RANBP2, RANBP3, RANBP6, RANBP9, RANGAP1, RANGRF, RAP1A, RAP1B, RAP1GAP, RAP1GDS1, RAP2A,
RAP2B, RAP2C, RAPGEF1, RAPGEF3, RAPGEF4, RAPGEF5, RAPGEF6, RAPGEFL1, RAPH1, RARA, RARB, RARG, RARRES1, RARRES2, RARS1, RARS2, RASA1, RASA2, RASA3, RASA4CP, RASAL1, RASAL2, RASD1, RASD2, RASEF,
RASGEF1A, RASGEF1B, RASGEF1C, RASGRF1, RASGRF2, RASGRP1, RASGRP2, RASIP1, RASL10A, RASL10B, RASL11A, RASL11B, RASL12, RASSF1, RASSF10, RASSF2, RASSF3, RASSF4, RASSF5, RASSF6, RASSF7, RASSF8, RAVER1, RAVER2, RAX,
RB1, RB1CC1, RBAK, RBAK-RBAKDN, RBBP4, RBBP5, RBBP6, RBBP7, RBBP8, RBBP8NL, RBBP9, RBCK1, RBFA, RBFOX1, RBFOX2, RBIS, RBKS, RBL1, RBL2, RBM10, RBM11, RBM12, RBM12B, RBM12B-AS1, RBM14,
RBM14-RBM4, RBM15, RBM15B, RBM17, RBM18, RBM19, RBM20, RBM22, RBM23, RBM24, RBM25, RBM26, RBM26-AS1, RBM27, RBM28, RBM3, RBM33, RBM34, RBM38, RBM39, RBM4, RBM41, RBM42, RBM43, RBM45,
RBM47, RBM48, RBM4B, RBM5, RBM6, RBM7, RBM8A, RBMS1, RBMS2, RBMS3, RBMX, RBMX2, RBMXL1, RBP1, RBP4, RBP5, RBP7, RBPJ, RBPJL, RBPMS, RBPMS2, RBSN, RBX1, RC3H2, RCAN1,
RCAN2, RCAN3, RCAN3AS, RCBTB1, RCBTB2, RCC1, RCC2, RCCD1, RCE1, RCHY1, RCL1, RCN1, RCN2, RCN3, RCOR1, RCOR2, RCOR3, RCSD1, RDH10, RDH11, RDH13, RDH14, RDM1, RDX, REC8,
RECK, RECQL, RECQL4, RECQL5, REEP1, REEP2, REEP3, REEP4, REEP5, REEP6, REL, RELA, RELB, RELCH, RELL1, RELL2, RELN, RELT, REM2, RENBP, REPIN1, REPS1, REPS2, RER1, RERE,
RERG, RESF1, RESP18, REST, RET, RETN, RETREG1, RETREG2, RETREG3, RETSAT, REV1, REV3L, REX1BD, REXO1, REXO2, REXO4, RFC1, RFC2, RFC3, RFC4, RFC5, RFESD, RFFL, RFK, RFNG,
RFPL2, RFT1, RFTN1, RFWD3, RFX1, RFX2, RFX3, RFX4, RFX5, RFX6, RFX7, RFX8, RFXANK, RFXAP, RGCC, RGL1, RGL2, RGL3, RGMA, RGMB, RGN, RGP1, RGPD5, RGPD8, RGS10,
RGS11, RGS16, RGS17, RGS19, RGS2, RGS22, RGS5, RGS6, RGS7, RGS7BP, RGS9, RGS9BP, RHBDD1, RHBDD2, RHBDD3, RHBDF1, RHBDF2, RHBDL1, RHBDL3, RHBG, RHCG, RHEB, RHEBL1, RHNO1, RHOA,
RHOB, RHOBTB1, RHOBTB3, RHOC, RHOD, RHOF, RHOG, RHOH, RHOJ, RHOQ, RHOT1, RHOT2, RHOV, RHPN1, RHPN1-AS1, RHPN2, RIBC1, RIBC2, RIC1, RIC3, RIC8A, RIC8B, RICTOR, RIDA, RIF1,
RIGI, RIIAD1, RILP, RILPL1, RILPL2, RIMKLA, RIMKLB, RIMOC1, RIMS1, RIMS2, RIMS3, RIMS4, RIN1, RIN3, RING1, RINT1, RIOK1, RIOK2, RIOK3, RIOX1, RIOX2, RIPK2, RIPK3, RIPK4, RIPOR1,
RIPOR2, RIPOR3, RIPPLY2, RIPPLY3, RIT1, RITA1, RLF, RLIG1, RLIM, RLN1, RLN2, RMC1, RMDN1, RMDN3, RMI1, RMI2, RMND1, RMND5A, RMND5B, RMP64, RMRP, RMST, RNASE4, RNASEH1, RNASEH2A,
RNASEH2B, RNASEH2C, RNASEK, RNASEK-C17orf49, RNASEL, RNASET2, RND1, RND2, RND3, RNF10, RNF103, RNF103-CHMP3, RNF11, RNF111, RNF113A, RNF113B, RNF114, RNF115, RNF121, RNF122, RNF123, RNF125, RNF126, RNF13, RNF130,
RNF135, RNF138, RNF138P1, RNF139, RNF141, RNF144A, RNF144B, RNF145, RNF146, RNF149, RNF150, RNF151, RNF152, RNF157, RNF166, RNF167, RNF168, RNF169, RNF170, RNF175, RNF180, RNF181, RNF182, RNF183, RNF185,
RNF186, RNF187, RNF19A, RNF19B, RNF2, RNF20, RNF207, RNF208, RNF212, RNF213, RNF214, RNF215, RNF216, RNF216P1, RNF217-AS1, RNF220, RNF24, RNF25, RNF26, RNF31, RNF32, RNF32-DT, RNF34, RNF38, RNF39,
RNF4, RNF40, RNF41, RNF44, RNF5P1, RNF6, RNF7, RNF8, RNFT1, RNFT2, RNGTT, RNH1, RNLS, RNMT, RNPC3, RNPEP, RNPEPL1, RNPS1, RNU11, RNU12, RNU4ATAC, RNU6ATAC, ROBO1, ROBO2, ROBO3,
ROCK1, ROCK1P1, ROCK2, ROGDI, ROM1, ROMO1, ROPN1L, ROR1, ROR2, RORA, RORB, RORC, RP2, RP9, RP9P, RPA1, RPA2, RPAIN, RPAP1, RPAP2, RPAP3, RPE, RPF1, RPF2, RPGR,
RPGRIP1L, RPH3A, RPIA, RPL10, RPL10A, RPL11, RPL12, RPL13, RPL13A, RPL13AP5, RPL14, RPL15, RPL17, RPL17-C18orf32, RPL18, RPL18A, RPL19, RPL21, RPL21P28, RPL22, RPL22L1, RPL23, RPL23A, RPL23AP53, RPL23AP7,
RPL24, RPL26, RPL26L1, RPL27, RPL27A, RPL28, RPL29, RPL3, RPL30, RPL31, RPL32, RPL32P3, RPL34, RPL35, RPL35A, RPL36, RPL36A, RPL36A-HNRNPH2, RPL36AL, RPL37, RPL37A, RPL38, RPL39, RPL39L, RPL4,
RPL41, RPL5, RPL6, RPL7, RPL7A, RPL7L1, RPL8, RPL9, RPLP0, RPLP1, RPLP2, RPN1, RPN2, RPP14, RPP25, RPP25L, RPP30, RPP38, RPP38-DT, RPP40, RPPH1, RPRD1A, RPRD1B, RPRD2, RPRM,
RPRML, RPS10, RPS10-NUDT3, RPS11, RPS12, RPS13, RPS14, RPS15, RPS15A, RPS16, RPS19, RPS19BP1, RPS2, RPS20, RPS21, RPS23, RPS25, RPS26, RPS27, RPS27A, RPS27L, RPS28, RPS29, RPS2P32, RPS3,
RPS3A, RPS4X, RPS4Y1, RPS5, RPS6, RPS6KA1, RPS6KA2, RPS6KA3, RPS6KA4, RPS6KA5, RPS6KA6, RPS6KB1, RPS6KB2, RPS6KC1, RPS6KL1, RPS7, RPS8, RPS9, RPSA, RPSA2, RPTOR, RPUSD1, RPUSD2, RPUSD3, RPUSD4,
RRAD, RRAGA, RRAGB, RRAGC, RRAGD, RRAS, RRBP1, RREB1, RRM1, RRM2, RRM2B, RRN3, RRN3P1, RRN3P3, RRP1, RRP12, RRP15, RRP1B, RRP36, RRP7A, RRP7BP, RRP8, RRP9, RRS1, RSAD1,
RSBN1, RSBN1L, RSF1, RSL1D1, RSL24D1, RSPH1, RSPH14, RSPH3, RSPH4A, RSPH6A, RSPH9, RSPO1, RSPO2, RSPO3, RSPO4, RSPRY1, RSRC1, RSRC2, RSRP1, RSU1, RTBDN, RTCA, RTCB, RTEL1, RTEL1-TNFRSF6B,
RTF1, RTF2, RTKN, RTKN2, RTL1, RTL10, RTL5, RTL6, RTL8A, RTL8B, RTL8C, RTN1, RTN2, RTN3, RTN4, RTN4IP1, RTN4R, RTN4RL1, RTN4RL2, RTRAF, RTTN, RUBCN, RUBCNL, RUFY1, RUFY2,
RUFY4, RUMY1, RUNDC1, RUNDC3A, RUNDC3B, RUNX1, RUNX1T1, RUSC1, RUSC1-AS1, RUSC2, RUSF1, RUVBL1, RUVBL2, RWDD1, RWDD2A, RWDD2B, RWDD3, RWDD4, RXFP3, RXRA, RXRG, RYBP, RYK, RYR1, RYR2,
RYR3, S100A1, S100A10, S100A11, S100A13, S100A14, S100A16, S100A2, S100A4, S100A6, S100B, S100PBP, S1PR1, S1PR2, S1PR3, S1PR5, SAA3P, SAAL1, SAC3D1, SACK1B, SACK1D, SACK1E, SACK1F, SACK1G, SACK1H,
SACM1L, SACS, SAE1, SAFB, SAFB2, SALL1, SALL2, SALL3, SALL4, SAMD1, SAMD10, SAMD11, SAMD12, SAMD12-AS1, SAMD13, SAMD14, SAMD15, SAMD4A, SAMD4B, SAMD5, SAMD8, SAMHD1, SAMM50, SAMTOR, SANBR,
SAP130, SAP18, SAP30, SAP30BP, SAP30L, SAPCD2, SAR1A, SAR1B, SARAF, SARDH, SARM1, SARNP, SARS1, SARS2, SART1, SART3, SASH1, SASS6, SAT1, SAT2, SATB2, SAV1, SAXO2, SAXO6, SAYSD1,
SBDS, SBDSP1, SBF1, SBF2, SBK1, SBNO2, SBSN, SBSPON, SC5D, SCAF1, SCAF11, SCAF4, SCAF8, SCAI, SCAMP1, SCAMP2, SCAMP3, SCAMP4, SCAMP5, SCAND1, SCAND2P, SCAP, SELENOH, SELENOI, SGF29,
SHFL, SHISAL2A, SHISAL2B, SHLD1, SHLD2, SHTN1, SINHCAF, SIRAL1, SIRAL2, SLC33A2, SLC49A3, SLC49A4, SLC60A1, SLC60A2, SLC61A1, SLC66A1, SLC66A1LP, SLC66A2, SLC66A3, SLC67A2, SLC71A1, SLC71A2, SLC71A3P, SLC75A1, SLC9A3-OT1,
SLF1, SLF2, SLIRP-OT1, SLX9, SMIM26, SMIM29, SMIM45, SNHG28, SNHG29, SNHG32, SNORD139, SNU13, SPACA9, SPEN-AS1, SPINDOC, SPMIP3, SPMIP4, SPMIP5, SPOUT1, SPRING1, STEEP1, STMP1, STN1, STUM, SVBP,
TAFA2, TAFA3, TAFA4, TAFA5, TAMALIN, TASOR, TASOR2, TEDC1, TEDC2, TEKTL1, TENT2, TENT4A, TENT4B, TENT5A, TENT5C, TENT5D, TEPSIN, TESMIN, TEX56P, THAP12, TIMCC, TIMM29, TLCD3A, TLCD3B, TLE5,
TLNRD1, TMEM121B, TMEM131L, TMEM132E-DT, TMEM250, TMEM266, TMEM267, TMEM268, TMEM272, TMEM277P, TMEM94, TMT1A, TMT1B, TNFRSF10A-DT, TOGARAM1, TOP6BL, TRAPPC14, TRIR, TRMO, TSLIG2, TSLIG3A, TSLIG3B, TSLIG3C, TSPOAP1, TWNK,
UQCC4, UQCC6, USF3, UTP25, UTP4, VCF1, VCF2, VIRMA, VMA22, VPS26C, VPS35L, VPS50, VSIR, VXN, WASHC2A, WASHC2C, WASHC3, WASHC4, WASHC5, WDCP, WDR97, WHRN, XTBD1, YJU2, YJU2B,
YWHAH-AS1, ZBED11, ZBED8L, ZFTA, ZFTRAF1, ZNF22-AS1, ZNF875, ZNG1C, ZNG1E

Link: http://www.ncbi.nlm.nih.gov/gene/9682
